# intracellular potassium ion homeostasis

Organism: Caenorhabditis elegans
Source: Gene Ontology annotations
Aspect: biological process
Evidence codes: IBA biological aspect of ancestor

A homeostatic process involved in the maintenance of a steady state level of potassium ions within a cell.

Genes annotated directly: involved in, IBA (9):
- nkb-2 (Sodium/potassium-transporting ATPase subunit beta)
- catp-2 (Cation-transporting P-type ATPase N-terminal domain-containing protein)
- catp-4 (Sodium/potassium-transporting ATPase subunit alpha)
- nkb-1 (Sodium/potassium-transporting ATPase subunit beta-1)
- catp-1 (Cation-transporting P-type ATPase N-terminal domain-containing protein)
- eat-6 (Sodium/potassium-transporting ATPase subunit alpha)
- M02D8.3 (uncharacterized protein)
- catp-3 (Cation-transporting P-type ATPase N-terminal domain-containing protein)
- nkb-3 (Sodium/potassium-transporting ATPase subunit beta;putative sodium/potassium-transporting ATPase subunit beta-3)

Identifier: GO:0030007
Synonyms: cellular potassium ion homeostasis
Parent terms: is a intracellular monoatomic cation homeostasis; is a potassium ion homeostasis
